Organism: Homo sapiens
Source: Probes & Drugs

Targets (10):
- ALDH1A1 (aldehyde dehydrogenase 1 family member A1): biochemical pActivity 4.55
- AMPC: biochemical pActivity 4.65
- CASP1 (caspase 1): biochemical pActivity 4.6
- CASP7 (caspase 7): biochemical pActivity 4.6
- GAA (alpha glucosidase): biochemical pActivity 4.5
- GLA (galactosidase alpha): biochemical pActivity 4.5
- HPGD (15-hydroxyprostaglandin dehydrogenase): biochemical pActivity 4.55
- HSD17B10 (hydroxysteroid 17-beta dehydrogenase 10): biochemical pActivity 4.5
- KDM4E (lysine demethylase 4E): biochemical pActivity 4.6
- TGR: biochemical pActivity 4.45

Compound: PD229837
